Organism: Sus scrofa
Source: Gene Ontology annotations
Aspect: biological process
Evidence codes: IBA biological aspect of ancestor; IEA electronic annotation

Genes annotated directly (2):
- GFM2: involved in, IEA; IBA
- MRRF: involved in, IBA; IEA

Genes annotated directly: involved in, IEA (12):
ASCC3, UFSP2, RNF10, UFL1, HBS1L, DENR, PELO, DDRGK1, ASCC2, MTIF3, ABCE1, TRIP4

Further genes annotated to more specific terms (18):
- SAYSD1 (SAYSVFN motif domain containing 1)
- ANKZF1 (ankyrin repeat and zinc finger peptidyl tRNA hydrolase 1)
- RNF14 (ring finger protein 14)
- MTRFR (mitochondrial translation release factor in rescue)
- ZNF598 (zinc finger protein 598, E3 ubiquitin ligase)
- RACK1 (receptor for activated C kinase 1)
- GIGYF2 (GRB10 interacting GYF protein 2)
- MRPL58 (mitochondrial ribosomal protein L58)
- NEMF (nuclear export mediator factor)
- KLHDC10 (kelch domain containing 10)
- RNF25 (ring finger protein 25)
- MTRES1 (mitochondrial transcription rescue factor 1)
- USP10 (ubiquitin specific peptidase 10)
- GCN1 (GCN1 activator of EIF2AK4)
- ELAC1 (elaC ribonuclease Z 1)
- LTN1 (listerin E3 ubiquitin protein ligase 1)
- TRNT1 (tRNA nucleotidyl transferase 1)
- PTRH1 (peptidyl-tRNA hydrolase 1 homolog)

GO term: ribosome disassembly
The disaggregation of a ribosome into its constituent components; includes the dissociation of ribosomal subunits.
Identifier: GO:0032790
Parent terms: is a organelle disassembly
Child terms with annotated genes: rescue of stalled cytosolic ribosome (27)
